GO term: response to cobalt ion
Species: Arabidopsis thaliana
Database: Gene Ontology annotations
Description: Any process that results in a change in state or activity of a cell or an organism (in terms of movement, secretion, enzyme production, gene expression, etc.) as a result of a cobalt ion (Co2+) stimulus.
Identifier: GO:0032025
Parent terms: is a response to metal ion
Child terms with annotated genes: detoxification of cobalt ion (1)
Aspect: biological process
Evidence codes: IEP expression pattern; IMP mutant phenotype

Genes annotated directly (2):
- HMA4 (heavy metal atpase 4): acts upstream of or within, IMP PMID:15498553
- MEE31 (Mannose-6-phosphate isomerase, type I): involved in, IEP PMID:18755683

Further genes annotated to more specific terms (1):
IREG2
